Phenotype: abnormal ureter topology
Species: Mus musculus
Database: Mouse Genome Informatics, Mammalian Phenotype annotations of single-gene genotypes
Description: abnormal position of the tube that conducts the urine from the renal pelvis to the bladder
Identifier: MP:0013943
Parent terms: is a abnormal ureter morphology

Genes whose perturbation gives this phenotype (4):
- Chtop (chromatin target of PRMT1): Chtop<tm1a(EUCOMM)Wtsi>/Chtop<tm1a(EUCOMM)Wtsi>
- Tcf7l2 (transcription factor 7 like 2, T cell specific, HMG box): Tcf7l2<tm1a(EUCOMM)Wtsi>/Tcf7l2<tm1a(EUCOMM)Wtsi>
- Morc2a (microrchidia 2A): Morc2a<em1(IMPC)Wtsi>/Morc2a<em1(IMPC)Wtsi>
- Npat (nuclear protein in the AT region): Npat<tm1b(EUCOMM)Wtsi>/Npat<tm1b(EUCOMM)Wtsi>
